Organism: Homo sapiens
Source: miEAA, GO Annotations indirect mature

microRNAs (2):
- hsa-miR-93-3p
- hsa-miR-204-5p

microRNA set: carbon-carbon lyase activity (GO:0016830)
